Organism: Homo sapiens
Source: Enrichr library Reactome 2022
Set type: genes taking part in a curated pathway
Resource: https://reactome.org/download-data

Genes (34):
- GPX5 (glutathione peroxidase 5)
- PRDX2 (peroxiredoxin 2)
- NCF4 (neutrophil cytosolic factor 4)
- AQP8 (aquaporin 8)
- GPX2 (glutathione peroxidase 2)
- GPX8 (glutathione peroxidase 8 (putative))
- GSR (glutathione-disulfide reductase)
- TXN2 (thioredoxin 2)
- ERO1A (endoplasmic reticulum oxidoreductase 1 alpha)
- NCF1 (neutrophil cytosolic factor 1)
- ATP7A (ATPase copper transporting alpha)
- PRDX3 (peroxiredoxin 3)
- CCS (copper chaperone for superoxide dismutase)
- GPX3 (glutathione peroxidase 3)
- PRDX1 (peroxiredoxin 1)
- SOD1 (superoxide dismutase 1)
- SOD3 (superoxide dismutase 3)
- ATOX1 (antioxidant 1 copper chaperone)
- PRDX5 (peroxiredoxin 5)
- P4HB (prolyl 4-hydroxylase subunit beta)
- GPX7 (glutathione peroxidase 7)
- CYBB (cytochrome b-245 beta chain)
- CYBA (cytochrome b-245 alpha chain)
- TXNRD1 (thioredoxin reductase 1)
- NOX4 (NADPH oxidase 4)
- TXNRD2 (thioredoxin reductase 2)
- GSTP1 (glutathione S-transferase pi 1)
- CYCS (cytochrome c, somatic)
- GPX1 (glutathione peroxidase 1)
- NCF2 (neutrophil cytosolic factor 2)
- GPX6 (glutathione peroxidase 6)
- GLYAT (glycine-N-acyltransferase)
- NUDT2 (nudix hydrolase 2)
- NOX5 (NADPH oxidase 5)

Set: Detoxification Of Reactive Oxygen Species R-HSA-3299685
